Organism: Drosophila melanogaster
Source: Gene Ontology annotations
Aspect: biological process
Evidence codes: IDA direct assay; IMP mutant phenotype

Genes annotated directly (2):
- TyrRII (Tyramine receptor II): involved in, IDA PMID:23356740; IMP PMID:28279025
- TyrR (Tyramine receptor): involved in, IDA PMID:16274665; IMP PMID:28279025

GO term: tyramine signaling pathway
The series of molecular signals generated as a consequence of tyramine binding to a cell surface receptor.
Identifier: GO:0071928
Synonyms: tyramine signalling pathway
Parent terms: is a octopamine or tyramine signaling pathway
